Organism: Homo sapiens
Source: miEAA, NPInter precursor

microRNAs (1):
- hsa-mir-411

microRNA set: AMMECR1
